histone H3K18 acetyltransferase activity
Nakaseomyces glabratus CBS 138, Gene Ontology annotations

Catalysis of the reaction: acetyl-CoA + histone H3 L-lysine (position 18) = CoA + histone H3 N6-acetyl-L-lysine (position 18).

Identifier: GO:0043993
Synonyms: histone acetylase activity (H3-K18 specific); histone acetyltransferase activity (H3-K18 specific); histone H3-K18 acetyltransferase activity; histone lysine N-acetyltransferase activity (H3-K18 specific)
Parent terms: is a histone H3 acetyltransferase activity
Aspect: molecular function
Evidence codes: IEA electronic annotation

Genes annotated directly (1):
- GCN5 (histone acetyltransferase GCN5): enables, IEA
